Organism: Homo sapiens
Source: Harmonizome dataset Phosphosite Textmining Biological Term Annotations
Set type: biological term
Association: protein-biological term associations by occurrence of biological term in abstracts of publications describing phosphosite on protein
Measurement: association by text-mining

Genes (90):
- ACTN1 (actinin alpha 1)
- ACTN4 (actinin alpha 4)
- ADD1 (adducin 1)
- AKT1 (AKT serine/threonine kinase 1)
- ARHGAP22 (Rho GTPase activating protein 22)
- BTK (Bruton tyrosine kinase)
- CASP9 (caspase 9)
- CD22 (CD22 molecule)
- CD247 (CD247 molecule)
- CD28 (CD28 molecule)
- CD300A (CD300a molecule)
- CD300LB (CD300 molecule like family member b)
- CD300LF (CD300 molecule like family member f)
- CD33 (CD33 molecule)
- CD5 (CD5 molecule)
- CD6 (CD6 molecule)
- CFL1 (cofilin 1)
- CLEC1B (C-type lectin domain family 1 member B)
- CREB1 (cAMP responsive element binding protein 1)
- CRKL (CRK like proto-oncogene, adaptor protein)
- CTTN (cortactin)
- DAPP1 (dual adaptor of phosphotyrosine and 3-phosphoinositides 1)
- DCX (doublecortin)
- EEF2 (eukaryotic translation elongation factor 2)
- EGFR (epidermal growth factor receptor)
- ERMN (ermin)
- EZR (ezrin)
- FANCA (FA complementation group A)
- FANCD2 (FA complementation group D2)
- FANCG (FA complementation group G)
- FLNA (filamin A)
- FSCN1 (fascin actin-bundling protein 1)
- FXYD1 (FXYD domain containing ion transport regulator 1)
- GSK3B (glycogen synthase kinase 3 beta)
- HCLS1 (hematopoietic cell-specific Lyn substrate 1)
- HSPB1 (heat shock protein family B (small) member 1)
- ITK (IL2 inducible T cell kinase)
- JUN (Jun proto-oncogene, AP-1 transcription factor subunit)
- KLRF1 (killer cell lectin like receptor F1)
- L1CAM (L1 cell adhesion molecule)
- LAT (linker for activation of T cells)
- LCK (LCK proto-oncogene, Src family tyrosine kinase)
- LCP1 (lymphocyte cytosolic protein 1)
- LIMA1 (LIM domain and actin binding 1)
- LIME1 (Lck interacting transmembrane adaptor 1)
- LIMK1 (LIM domain kinase 1)
- LY6G6F (lymphocyte antigen 6 family member G6F)
- MAP2 (microtubule associated protein 2)
- MAPK1 (mitogen-activated protein kinase 1)
- MAPK14 (mitogen-activated protein kinase 14)
- MAPK3 (mitogen-activated protein kinase 3)
- MAPK8 (mitogen-activated protein kinase 8)
- MDM2 (MDM2 proto-oncogene)
- MET (MET proto-oncogene, receptor tyrosine kinase)
- MIP (major intrinsic protein of lens fiber)
- MSN (moesin)
- MYL12B (myosin light chain 12B)
- MYL9 (myosin light chain 9)
- NFKBIA (NFKB inhibitor alpha)
- NFKBIB (NFKB inhibitor beta)
- NTRK1 (neurotrophic receptor tyrosine kinase 1)
- P2RX1 (purinergic receptor P2X 1)
- PLCG2 (phospholipase C gamma 2)
- PLN (phospholamban)
- PRKCA (protein kinase C alpha)
- PRKD1 (protein kinase D1)
- PTK2 (protein tyrosine kinase 2)
- PTK2B (protein tyrosine kinase 2 beta)
- PXN (paxillin)
- RASGRP3 (RAS guanyl releasing protein 3)
- RB1 (RB transcriptional corepressor 1)
- RDX (radixin)
- RELA (RELA proto-oncogene, NF-kB subunit)
- RPS6KA1 (ribosomal protein S6 kinase A1)
- RPS6KA5 (ribosomal protein S6 kinase A5)
- SLAMF1 (signaling lymphocytic activation molecule family member 1)
- SNAP23 (synaptosome associated protein 23)
- SNCA (synuclein alpha)
- SRC (SRC proto-oncogene, non-receptor tyrosine kinase)
- STAT1 (signal transducer and activator of transcription 1)
- STAT3 (signal transducer and activator of transcription 3)
- SYK (spleen associated tyrosine kinase)
- TBC1D4 (TBC1 domain family member 4)
- UGT1A10 (UDP glucuronosyltransferase family 1 member A10)
- UGT1A7 (UDP glucuronosyltransferase family 1 member A7)
- VCP (valosin containing protein)
- VIM (vimentin)
- WAS (WASP actin nucleation promoting factor)
- YWHAZ (tyrosine 3-monooxygenase/tryptophan 5-monooxygenase activation protein zeta)
- ZAP70 (zeta chain of T cell receptor associated protein kinase 70)

Set: cross-linking
